borate transmembrane transport
Aspergillus nidulans FGSC A4, Gene Ontology annotations

The process in which borate is transported across a membrane. Borate is the anion (BO3)3-; boron is a group 13 element, with properties which are borderline between metals and non-metals.

Identifier: GO:0035445
Synonyms: borate membrane transport
Parent terms: is a borate transport; is a transmembrane transport
Aspect: biological process
Evidence codes: IEA electronic annotation

Genes annotated directly (1):
- ANIA_04904 (anion exchange family protein): involved in, IEA
